Organism: Homo sapiens
Source: Comparative Toxicogenomics Database

Marker or mechanism genes (101):
- AQP1 (aquaporin 1 (Colton blood group)): PMID 16762588
- ARID1A (AT-rich interaction domain 1A): PMID 23685749
- ARID4B (AT-rich interaction domain 4B): PMID 23685749
- ARID5B (AT-rich interaction domain 5B): PMID 23685749
- ASPM (assembly factor for spindle microtubules): PMID 16762588
- ATM (ATM serine/threonine kinase): PMID 23685749
- ATRX (ATRX chromatin remodeler): PMID 23685749
- BCL11A (BCL11 transcription factor A): PMID 16762588
- BCOR (BCL6 corepressor): PMID 23685749
- BCORL1 (BCL6 corepressor like 1): PMID 23685749
- BRCA1 (BRCA1 DNA repair associated): PMID 23685749
- BRD1 (bromodomain containing 1): PMID 23685749
- CCND1 (cyclin D1): PMID 16762588
- CDH1 (cadherin 1): PMID 17520682
- CMTR2 (cap methyltransferase 2): PMID 23685749
- CNTN6 (contactin 6): PMID 23685749
- CREBBP (CREB binding lysine acetyltransferase): PMID 23685749
- DAPK1 (death associated protein kinase 1): PMID 16762588
- DTL (denticleless E3 ubiquitin protein ligase adapter): PMID 16762588
- DTX4 (deltex E3 ubiquitin ligase 4): PMID 23685749
- EFHD1 (EF-hand domain family member D1): PMID 16762588
- EN1 (engrailed homeobox 1): PMID 16762588
- EP300 (EP300 lysine acetyltransferase): PMID 23685749
- ERBIN (erbb2 interacting protein): PMID 23685749
- ESPL1 (extra spindle pole bodies like 1, separase): PMID 16762588
- FANCA (FA complementation group A): PMID 16762588
- FAT1 (FAT atypical cadherin 1): PMID 16762588
- FBXW7 (F-box and WD repeat domain containing 7): PMID 23685749
- FGF16 (fibroblast growth factor 16): PMID 23685749
- FGFR2 (fibroblast growth factor receptor 2): PMID 39077220
- FGFR4 (fibroblast growth factor receptor 4): PMID 23685749
- FOXO3 (forkhead box O3): PMID 23685749
- FOXP2 (forkhead box P2): PMID 23685749
- GAS2 (growth arrest specific 2): PMID 16762588
- GAS6 (growth arrest specific 6): PMID 16762588
- GINS2 (GINS complex subunit 2): PMID 16762588
- GUCY1A1 (guanylate cyclase 1 soluble subunit alpha 1): PMID 16762588
- H1-4 (H1.4 linker histone, cluster member): PMID 23685749
- H2AC16 (H2A clustered histone 16): PMID 23685749
- HOMER3 (homer scaffold protein 3): PMID 16762588
- HRAS (HRas proto-oncogene, GTPase): PMID 23685749
- IGFBP2 (insulin like growth factor binding protein 2): PMID 16762588
- IL17RD (interleukin 17 receptor D): PMID 23685749
- INSRR (insulin receptor related receptor): PMID 23685749
- IRX4 (iroquois homeobox 4): PMID 16762588
- ISYNA1 (inositol-3-phosphate synthase 1): PMID 16762588
- ITGB4 (integrin subunit beta 4): PMID 16762588
- JAG1 (jagged canonical Notch ligand 1): PMID 16762588
- JMJD1C (jumonji domain containing 1C): PMID 23685749
- KANSL1 (KAT8 regulatory NSL complex subunit 1): PMID 23685749
- KAT6A (lysine acetyltransferase 6A): PMID 23685749
- KDM6A (lysine demethylase 6A): PMID 23685749
- KDM6B (lysine demethylase 6B): PMID 23685749
- KMT2C (lysine methyltransferase 2C): PMID 23685749
- KRT15 (keratin 15): PMID 16762588
- KRT5 (keratin 5): PMID 16762588
- MAGI1 (membrane associated guanylate kinase, WW and PDZ domain containing 1): PMID 23685749
- MAGI2 (membrane associated guanylate kinase, WW and PDZ domain containing 2): PMID 23685749
- MAML3 (mastermind like transcriptional coactivator 3): PMID 23685749
- MAP2K2 (mitogen-activated protein kinase kinase 2): PMID 23685749
- MARCKS (myristoylated alanine rich protein kinase C substrate): PMID 16762588
- MARK2 (microtubule affinity regulating kinase 2): PMID 16762588
- MGA (MAX dimerization protein MGA): PMID 23685749
- MIER2 (MIER family member 2): PMID 16762588
- MLC1 (modulator of VRAC current 1): PMID 16762588
- MORF4L1 (mortality factor 4 like 1): PMID 23685749
- MYB (MYB proto-oncogene, transcription factor): PMID 23685749, 26829750
- MYBL1 (MYB proto-oncogene like 1): PMID 23685749
- MYCBP (MYC binding protein): PMID 23685749
- MYCN (MYCN proto-oncogene, bHLH transcription factor): PMID 23685749
- NETO2 (neuropilin and tolloid like 2): PMID 16762588
- NFIB (nuclear factor I B): PMID 23685749
- NOTCH1 (notch receptor 1): PMID 23685749
- NSD1 (nuclear receptor binding SET domain protein 1): PMID 23685749
- PCSK1N (proprotein convertase subtilisin/kexin type 1 inhibitor): PMID 16762588
- PDZK1 (PDZ domain containing 1): PMID 16762588
- PIK3CA (phosphatidylinositol-4,5-bisphosphate 3-kinase catalytic subunit alpha): PMID 23685749
- PRKDC (protein kinase, DNA-activated, catalytic subunit): PMID 23685749
- PTEN (phosphatase and tensin homolog): PMID 23685749
- PYGB (glycogen phosphorylase B): PMID 16762588
- RBFOX2 (RNA binding fox-1 homolog 2): PMID 16762588
- SERPINF1 (serpin family F member 1): PMID 16762588
- SETD2 (SET domain containing 2, histone lysine methyltransferase): PMID 23685749
- SLC24A3 (solute carrier family 24 member 3): PMID 16762588
- SMARCA2 (SWI/SNF related BAF chromatin remodeling complex subunit ATPase 2): PMID 23685749
- SMARCE1 (SWI/SNF related BAF chromatin remodeling complex subunit E1): PMID 23685749
- SMC1A (structural maintenance of chromosomes 1A): PMID 23685749
- SON (SON DNA and RNA binding protein): PMID 16762588
- SOX11 (SRY-box transcription factor 11): PMID 16762588
- SOX4 (SRY-box transcription factor 4): PMID 16762588
- SRCAP (Snf2 related CREBBP activator protein): PMID 23685749
- ST3GAL4 (ST3 beta-galactoside alpha-2,3-sialyltransferase 4): PMID 16762588
- STAG3L1 (STAG3 cohesin complex component like 1 (pseudogene)): PMID 16762588
- TLK1 (tousled like kinase 1): PMID 23685749
- TOP2A (DNA topoisomerase II alpha): PMID 16762588
- TP53 (tumor protein p53): PMID 23685749
- UHRF1 (ubiquitin like with PHD and ring finger domains 1): PMID 23685749
- VCAN (versican): PMID 16762588
- WNT5B (Wnt family member 5B): PMID 16762588
- XAGE1A (X antigen family member 1A): PMID 24648988
- ZIM2 (zinc finger imprinted 2): PMID 16762588

Disease: Carcinoma, Adenoid Cystic
Identifier: MESH:D003528
